# TG(22:4(7Z,10Z,13Z,16Z)/14:1(9Z)/18:4(6Z,9Z,12Z,15Z))

Organism: Homo sapiens
Source: Harmonizome dataset HMDB Metabolites of Enzymes
Set type: metabolite
Association: protein-metabolite associations by manual literature curation
Measurement: association by literature curation

Genes (34):
APOA1, APOA4, APOA5, APOB, APOC3, APOE, CD36, CEL, CES1, CETP, CPT1A, CPT1B, CPT2, DGAT1, DGAT2, LIPA, LIPC, LIPE, LIPF, LIPG, LPL, MGLL, MOGAT1, MOGAT2, MOGAT3,
MTTP, P4HB, PLB1, PNLIP, PNLIPRP1, PNLIPRP2, PNPLA3, PNPLA4, SLC27A1

Link: http://www.hmdb.ca/metabolites/HMDB54706
